Organism: Homo sapiens
Source: Harmonizome dataset GeneRIF Biological Term Annotations
Set type: biological term
Association: gene-biological term associations from literature-supported statements describing functions of genes
Measurement: association by literature curation

Genes (464):
ABCC4, ABI2, ABL1, ACTB, ADGRF1, AFF1, AGO2, AHCYL1, AKAP13, AKR1B10, AKT1, AKT2, ALDH1A1, ALK, ALYREF, ANKS1B, ANXA2, AQP1, AR, ARID1A, ARID3A, ATF1, ATP1A2, AURKA, AURKC,
BAALC, BACH1, BACH2, BAD, BAX, BBC3, BCL11B, BCL2, BCL2L11, BCL6, BCR, BIRC5, BLK, BMI1, BRAF, BRD4, CAMK1D, CARD11, CASP2, CASP8, CAV1, CBL, CBX7, CCDC28A, CCN2,
CCNB2, CCND1, CCND2, CCND3, CCNE1, CCR7, CD24, CDC5L, CDC6, CDCA4, CDH17, CDK2AP1, CDK8, CDKN1B, CDKN1C, CDKN2A, CDKN2B, CDKN3, CDX1, CEBPB, CEP350, CEP43, CHD1L, CHD6, CHEK2,
CHL1, CHRNA5, CIP2A, CKS1B, CLSPN, COPS3, COPS5, CP, CRKL, CRTC1, CRYBG1, CTBP2, CTNNB1, CTTN, CUL7, CUX1, CXCL1, CXCL2, CXCL3, CXCL8, CYP24A1, DAPK1, DAXX, DCD, DDB2,
DDIT3, DEFA4, DEFB1, DEK, DICER1, DLX5, DNAJB4, DNMT3B, DOT1L, DSG3, E2F1, EEF1A2, EGF, EGFR, EGR1, EIF4E, EML4, EMSY, EPCAM, EPHA2, ERAS, ERBB2, ERBB4, ERGIC1, ERRFI1,
ESPL1, ESR1, ETS1, ETV4, ETV6, EWSR1, EZH2, F3, FADD, FASN, FES, FEZF2, FGFR1, FGFR2, FHL2, FLI1, FLT1, FOS, FOSB, FOXA1, FOXG1, FOXM1, FOXO1, FOXP1, FOXP3,
FUS, GAB2, GFI1, GFI1B, GLI1, GMNN, GNA12, GOLPH3, GOPC, GPR132, GRB7, GSN, H19, HDAC5, HDAC9, HES6, HHEX, HIF1A, HMGA1, HMGA2, HNF4A, HOTAIR, HOXA1, HOXA9, HOXA@,
HPSE, HRAS, HSPB1, ID1, IFI16, IFNK, IGFBP7, IGH, IKBKE, IL2RA, ILK, ING5, INPPL1, IRF4, IRS2, IST1, ITGB1, ITK, JAK2, JUN, JUP, KDM3A, KDM4C, KIT, KLF8,
KMT2A, KPNB1, KRAS, KRT14, LDHB, LEP, LETMD1, LHX1, LIN28B, LMO2, LMX1B, LSM1, MACC1, MACROD1, MAML2, MAP2K1, MAP2K2, MAP3K7, MAPK1, MAPK3, MAPK8, MAS1, MAX, MBD1, MCL1,
MDM2, MDM4, MEF2B, MET, MFHAS1, MIR101-1, MIR101-2, MIR107, MIR122, MIR125B1, MIR127, MIR135B, MIR138-1, MIR150, MIR155, MIR15A, MIR16-1, MIR17, MIR17HG, MIR181A1, MIR182, MIR194-1, MIR199A1, MIR199A2, MIR200A,
MIR200C, MIR20B, MIR21, MIR210, MIR214, MIR221, MIR222, MIR23B, MIR27A, MIR301A, MIR30B, MIR31, MIR34A, MIR374A, MIR375, MIR383, MIR495, MIR551A, MIR633, MIR7-1, MIR7-2, MIR7-3, MIR708, MIR92B, MIRLET7G,
MITF, MLLT10, MLLT3, MMP1, MMP12, MMP2, MMP7, MMP9, MN1, MPL, MRTFB, MSMB, MST1R, MTDH, MUC1, MUC4, MUS81, MYB, MYC, MYCL, MYCN, NANOG, NBPF12, NCOA3, NCOA4,
NEWENTRY, NFATC2, NFKB1, NFKB2, NME1, NOTCH1, NPM1, NRAS, NRP1, NTRK1, NUP88, NUP98, NUTM1, OLR1, OTX2, PA2G4, PADI2, PAK1, PARK7, PARP1, PAX2, PAX4, PAX8, PCGF2, PDCD4,
PDE5A, PELP1, PFN1P3, PHB1, PIGU, PIK3CA, PIK3CD, PIK3CG, PLAG1, PLAU, PLXNB1, PML, PPARG, PPP1R10, PPP2R1A, PRKAA1, PRKCB, PRKCI, PRODH, PTEN, PTGS2, PTHLH, PTP4A3, PTTG1, RAB25,
RAC1, RAD17, RAF1, RASSF1, RB1, RBMY1A1, RECK, RET, RFC3, RHOBTB1, RHOC, RINT1, ROR1, ROS1, RPL23, RRAS, RSF1, RUNX1, S100A7, S100P, SACK1D, SAG, SATB1, SBSN, SEC62,
SERPINB2, SETBP1, SETDB1, SGK1, SHH, SIRT3, SIRT6, SKI, SKIL, SKP2, SLAMF1, SLC39A1, SLC7A5, SMAD4, SMARCB1, SMURF1, SOCS7, SOS1, SOX2, SOX4, SP1, SPARC, SPATA4, SPP1, SPRY2,
SRCIN1, SS18, STAT3, STK11, SUZ12, SYK, TACC3, TACSTD2, TAL1, TBC1D3C, TBX2, TCL1A, TCP1, TET2, TFAP2A, TFCP2, TGFB1, TIMP1, TIMP2, TIMP3, TKTL1, TMED3, TMEM88, TNC, TNFSF10,
TNK2, TNS4, TP53, TP53INP1, TP63, TP73, TPX2, TREM1, TRIM32, TRIM8, TRIP6, TRRAP, TSC2, TWIST1, TYMS, UBE2C, UBE3A, UBE3C, UHRF1, URI1, USP22, USP6, VAV1, VAV3, VEGFA,
VEGFC, VEGFD, VIM, WNT10A, WT1, WWTR1, XIAP, YAP1, YEATS4, YY1, YY1AP1, ZBTB7A, ZNF217, ZNF703

Gene list: oncogene
